Organism: Homo sapiens
Source: Enrichr library GO Biological Process 2026
Set type: genes annotated to a Gene Ontology biological process
Resource: http://www.geneontology.org/

Genes (43):
- BMP5 (bone morphogenetic protein 5)
- BMP7 (bone morphogenetic protein 7)
- BMPR2 (bone morphogenetic protein receptor type 2)
- CAV1 (caveolin 1)
- CFLAR (CASP8 and FADD like apoptosis regulator)
- CSRP3 (cysteine and glycine rich protein 3)
- DMD (dystrophin)
- FER1L6 (fer-1 like family member 6)
- FOXP2 (forkhead box P2)
- GATA5 (GATA binding protein 5)
- IGSF8 (immunoglobulin superfamily member 8)
- MEF2C (myocyte enhancer factor 2C)
- MSC (musculin)
- MSTN (myostatin)
- MYF5 (myogenic factor 5)
- MYF6 (myogenic factor 6)
- MYH14 (myosin heavy chain 14)
- MYL11 (myosin light chain 11)
- MYL6 (myosin light chain 6)
- MYL6B (myosin light chain 6B)
- MYL7 (myosin light chain 7)
- MYOD1 (myogenic differentiation 1)
- MYOG (myogenin)
- MYOZ1 (myozenin 1)
- MYOZ2 (myozenin 2)
- NDUFV2 (NADH:ubiquinone oxidoreductase core subunit V2)
- PGM5 (phosphoglucomutase 5)
- POPDC1 (popeye domain cAMP effector 1)
- POPDC2 (popeye domain cAMP effector 2)
- POPDC3 (popeye domain cAMP effector 3)
- PRMT1 (protein arginine methyltransferase 1)
- RBP4 (retinol binding protein 4)
- RTL1 (retrotransposon Gag like 1)
- SGCD (sarcoglycan delta)
- SGCG (sarcoglycan gamma)
- SGCZ (sarcoglycan zeta)
- SIX1 (SIX homeobox 1)
- SIX4 (SIX homeobox 4)
- SKIL (SKI like proto-oncogene)
- SVIL (supervillin)
- TBX2 (T-box transcription factor 2)
- VRK3 (VRK serine/threonine kinase 3)
- ZBTB18 (zinc finger and BTB domain containing 18)

Set: Striated Muscle Tissue Development (GO:0014706)
